# calcium ion import into vacuole

Organism: Schizosaccharomyces pombe
Source: Gene Ontology annotations
Aspect: biological process
Evidence codes: NAS non-traceable author statement

The directed movement of calcium cations into the vacuole across the vacuolar membrane.

Genes annotated directly (1):
- vcx1 (CaCA proton/calcium exchanger): involved in, NAS

Identifier: GO:0140146
Parent terms: is a vacuolar transmembrane transport; is a calcium ion transmembrane transport
